Set: adenylyl
Species: Homo sapiens
Database: Harmonizome dataset Phosphosite Textmining Biological Term Annotations
Set type: biological term
Association: protein-biological term associations by occurrence of biological term in abstracts of publications describing phosphosite on protein
Measurement: association by text-mining

Genes (74):
- AANAT (aralkylamine N-acetyltransferase)
- ABCC9 (ATP binding cassette subfamily C member 9)
- ADCY2 (adenylate cyclase 2)
- ADCY3 (adenylate cyclase 3)
- ADCY6 (adenylate cyclase 6)
- ADCY8 (adenylate cyclase 8)
- ADD1 (adducin 1)
- ADORA2A (adenosine A2a receptor)
- ADRA2A (adrenoceptor alpha 2A)
- ADRB2 (adrenoceptor beta 2)
- AKT1 (AKT serine/threonine kinase 1)
- AQP2 (aquaporin 2)
- ARRB1 (arrestin beta 1)
- ATF1 (activating transcription factor 1)
- CACNA1C (calcium voltage-gated channel subunit alpha1 C)
- CAMK2A (calcium/calmodulin dependent protein kinase II alpha)
- CAV1 (caveolin 1)
- CFL1 (cofilin 1)
- CREB1 (cAMP responsive element binding protein 1)
- CREM (cAMP responsive element modulator)
- CRHR1 (corticotropin releasing hormone receptor 1)
- CUL5 (cullin 5)
- DRD1 (dopamine receptor D1)
- GLP1R (glucagon like peptide 1 receptor)
- GNAZ (G protein subunit alpha z)
- GRIA1 (glutamate ionotropic receptor AMPA type subunit 1)
- GRK1 (G protein-coupled receptor kinase 1)
- GRK2 (G protein-coupled receptor kinase 2)
- GRM2 (glutamate metabotropic receptor 2)
- GSK3A (glycogen synthase kinase 3 alpha)
- GSK3B (glycogen synthase kinase 3 beta)
- GUCY1A1 (guanylate cyclase 1 soluble subunit alpha 1)
- KCNJ8 (potassium inwardly rectifying channel subfamily J member 8)
- LRP6 (LDL receptor related protein 6)
- MAP2K1 (mitogen-activated protein kinase kinase 1)
- MAPK1 (mitogen-activated protein kinase 1)
- MAPK3 (mitogen-activated protein kinase 3)
- MAPT (microtubule associated protein tau)
- MC1R (melanocortin 1 receptor)
- NMNAT1 (nicotinamide nucleotide adenylyltransferase 1)
- NOS3 (nitric oxide synthase 3)
- OPRD1 (opioid receptor delta 1)
- OPRM1 (opioid receptor mu 1)
- PDE11A (phosphodiesterase 11A)
- PDE3A (phosphodiesterase 3A)
- PDE4A (phosphodiesterase 4A)
- PDE4B (phosphodiesterase 4B)
- PDE4C (phosphodiesterase 4C)
- PDE4D (phosphodiesterase 4D)
- PDE5A (phosphodiesterase 5A)
- PLN (phospholamban)
- PPP2R5D (protein phosphatase 2 regulatory subunit B'delta)
- PRKACA (protein kinase cAMP-activated catalytic subunit alpha)
- PTGIR (prostaglandin I2 receptor)
- PTK2 (protein tyrosine kinase 2)
- RAF1 (Raf-1 proto-oncogene, serine/threonine kinase)
- RGS14 (regulator of G protein signaling 14)
- RGS16 (regulator of G protein signaling 16)
- RPS6KA1 (ribosomal protein S6 kinase A1)
- RPS6KA5 (ribosomal protein S6 kinase A5)
- SLC12A1 (solute carrier family 12 member 1)
- SLC12A3 (solute carrier family 12 member 3)
- SLC2A2 (solute carrier family 2 member 2)
- SLC9A3 (solute carrier family 9 member A3)
- SNAPIN (SNAP associated protein)
- SRC (SRC proto-oncogene, non-receptor tyrosine kinase)
- SSH1 (slingshot protein phosphatase 1)
- STAT3 (signal transducer and activator of transcription 3)
- TH (tyrosine hydroxylase)
- TP53 (tumor protein p53)
- TRPV1 (transient receptor potential cation channel subfamily V member 1)
- TRPV5 (transient receptor potential cation channel subfamily V member 5)
- VASP (vasodilator stimulated phosphoprotein)
- VIPR1 (vasoactive intestinal peptide receptor 1)
